Organism: Homo sapiens
Source: miEAA, NPInter mature

microRNAs (6):
hsa-miR-100-3p hsa-miR-1302 hsa-miR-186-3p hsa-miR-4256 hsa-miR-500a-3p hsa-miR-654-3p

microRNA set: ZNF14
